Organism: Homo sapiens
Source: MSigDB 2026.2.Hs, GO cellular component

Members (1432):
MTA1, ANKRD17, POLD3, CPSF2, UPF2, MBD3L3, POU4F1, NUP37, NR5A2, RPP25, ASXL1, FANCG, POLA1, DHX35, SMARCD2, APOBEC3G, HNRNPA1L2, CDK19, IK, CPSF4L, ATF6B, SNRPD3, POLR2F, GTF2A2, SLBP,
C1D, PMS2P6, MPHOSPH10, BMAL2, MED23, PCGF5, CSNK2A1, THRB, SNRPGP15, KMT2C, BCLAF3, ORC3, ELL, ADAR, PRPF39, E2F4, GINS1, NXF2B, UIMC1, TONSL, INTS8, NCR1, RFC3, PHC3, TAF11L3,
ARNT, DCAF13, SUPT4H1, IRAG2, TAF11L2, DBF4B, POLR2L, GTF2F1, POU3F2, MLXIPL, HNRNPH1, MCM4, IPO5, PNN, PMS1, RBM47, LDB1, COPS9, PELP1, SYNE1, MED19, MBD3L2B, CHMP2A, NUP43, MCM2,
STAT2, TXNL4B, SMG7, POU3F3, API5, LEF1, U2AF1, SNRPD2, DHX15, CCNC, TAF1B, POLD4, TIMELESS, TOPBP1, PAXIP1, PPWD1, WAC, DEAF1, LCOR, MED20, DHX8, MBD3L4, ATF2, CEBPB, SSU72L6,
AAR2, SFPQ, TRA2B, TBX18, CLOCK, XAB2, CDC40, POLR3E, ARID1B, NUFIP1, TADA3, COPS8, MED16, RELA, PDCD11, DPF1, CSNK2B, CDC20B, RARA, POU1F1, MED9, BCCIP, WRAP53, PRPF38B, TERF1,
LSM7, TCF4, MXD4, UCHL5, GEMIN5, TAF11L6, WDR12, HSPA1A, NHP2, CBX5, LSM6, RBMXL3, LARP7, TAF11L13, TAF7L, RCOR1, KDM6A, TAF4B, SSU72, POLR1A, IPO7, PHF12, MXD1, MYF6, SNU13,
DDX5, NFE2L3, UTP20, SYMPK, ANAPC1, CDK2AP1, RARB, TINF2, PRPF3, FANCB, SMARCC1, CLP1, RBMX2, NCOA1, SMARCA5, ERCC2, SMAD3, LUZP4, TLE1, DMAP1, ERCC6, SNRPB, POLR2G, HNRNPM, CCDC12,
POLR3B, APOBEC3F, PRDM4, NDC1, FCF1, TAF11L4, GNL3L, SUN3, RBBP5, DIMT1, LSM8, RANBP1, HNRNPA1L3, MED13L, EMG1, RBMY1F, MED29, RBM48, RPS13, HYAL2, WDR3, NOL7, NR1H4, NCKIPSD, CEBPA,
RCOR2, ELP4, RERE, POLR1H, HDAC8, CLNS1A, SSU72L2, RUVBL1, RBMY1J, STAT4, RTF1, BCL7B, THOC5, ZMAT2, MSH3, FAAP20, ELP2, E2F1, POLR3D, AEBP2, ACIN1, NRIP1, MYBL2, FBLL1, TEN1,
CHD8, PRPF18, POM121B, BAZ2A, PHF20, NR5A1, DIABLO, E2F3, COPS7A, INTS4, TAF1C, TBL1Y, SLC5A8, TTF2, HNRNPC, MX2, LSM11, NUTF2, SMU1, CHMP3, NOP14, DHX16, BAZ1B, SAMD7, GTF2E1,
BUB3, POP7, UBE2I, RPA2, SNRNP25, CACTIN, MLLT1, ZNFX1, TAF4, TNKS, RBX1, KRR1, BMI1, SUN1, KAT7, WDR43, SNRPB2, NUP214, ACTR6, BACH2, KDM1A, MNAT1, ASCL2, BATF3, INTS3,
WDR83, SF3B1, POLE4, RBM46, CHTOP, RBMY1E, CWF19L1, RUVBL2, INO80E, MCM3, FLNA, PPIL3, DDX39A, RBL1, MMS19, RHEB, SYNE4, NPAS2, INTS13, TSEN54, RAD51B, TMOD1, PRPF19, RPS27, HIPK2,
MCM3AP, SNRNP27, RN7SK, ASXL2, LAS1L, CDK9, SRRM2, KIN, SAP30, CHTF8, SAP18, MXD3, CWC22, TAF8, ANAPC15, RAD9B, VDR, POP5, MIER2, BCOR, SF3B5, COPS3, BACC1, POU5F1B, POU5F2,
APLF, RPS23, HNRNPDL, XPOT, DQX1, FOXH1, WDR82, RAE1, MAFB, DYNLL1, ZRSR2P1, SNIP1, ELOB, TERB1, PRPF40B, ZRSR2, AFF3, PRPF4, NXF2, CSNK2A2, FZR1, TEP1, CTC1, PHF21A, RPS9,
RPS3, INTS12, CHD3, HIF1A, EP400P1, BICRAL, S100A10, DHX40, RBM7, NABP1, GTF2H3, PTBP2, CRX, HMGXB4, DHX32, ERCC1, THOC7, EPAS1, NXF1, MED11, POLR2M, POLR1F, PCNA, NUP35, RPP14,
RPP30, MORF4L1, SMAD7, ASH2L, XRCC2, WDR74, ETV3, BMS1, GPKOW, KPNB1, NUP153, UTP3, YJU2, HNRNPA3, BCL9L, TUFT1, ANXA2, BRMS1L, DDX39B, RGPD1, ACTL6B, RXRG, EZH2, TAF11L10, BCL11A,
PSME3IP1, THOC6, TCF7, ATF6, RBMY1D, GTF2H4, NKAP, NKX2-5, REL, PAXX, DYDC2, SAP30L, MIER1, ZCCHC8, MPHOSPH6, ING2, MED18, POLR1B, GATA4, WWOX, SINHCAF, TET1, CREB3, TSEN34, ASCL4,
YY1AP1, RRP7A, TCEA1, R3HCC1L, HUS1, DDX42, FANCM, RFC2, THOC3, INTS14, MTA3, TAF1D, POLR2J3, TUT1, GTF2A1L, GCFC2, DHX38, NEUROD1, NFKB2, CLMN, NCBP3, TAF6, ENY2, PRPF31, CXXC1,
WDR6, SMARCB1, TEX10, CDKN1A, SNRPN, HNRNPA2B1, COPS6, PCGF1, HINT1, HSPA6, BRD7, NUP93, POLR2C, WHR1, PRPF8, BUD13, TAF11L12, GRB2, MIS18A, RUNX3, BUD31, HOXB9, HNRNPAB, NUP85, ASCL1,
MEPCE, NUP62CL, MSH2, MNT, ANAPC16, TEAD2, EXOSC9, RARG, DRAP1, BRD8, MED15, CTNNBL1, COPS7B, ARID2, RAN, TAF2, ERCC5, ZC3H8, HNRNPK, SNRPD1, INO80C, MCRS1, ABRAXAS1, TAF11, CDK7,
HDAC3, CCNT2, PPP2R1A, E2F6, UTP25, SUPT6H, DNMT3L, KDM6B, MAML1, RFC5, NFIL3, MFAP1, COPS4, ZC3H3, MAFF, CCNT1, PCID2, THOC1, SSU72L1, UBAP2L, CENATAC, SNRNP35, RANBP17, CDC45, CSNK1A1,
DKC1, INTS2, ELOA2, TBPL1, CBX8, MEN1, SS18L1, USP39, POLB, ANAPC11, GINS3, COPS5, NFE2L1, POU6F1, NOP10, SMARCE1, LAT, ATF3, LIN9, RCL1, SETD1A, TAF11L11, ELL3, POLR2B, TCF15,
BCL7A, SUMO1, SUDS3, BCL9, HEMK2, NGDN, DNTTIP1, AHR, POLR2D, SRSF2, LIN52, MYH9, ELOC, STN1, EED, PPIL2, TPR, SCML2, WEE2-AS1, RPS28, TBL3, HCFC1, MED4, HDAC2, ORC6,
ASXL3, ADNP, ZMAT5, EP400, CREBZF, CEBPZ, ERCC4, VPS72, MED22, CHMP2B, TERF2, ORC4, INO80B, DOCK7, SLX1A, OIP5, WBP4, SAMD11, UBE2S, BABAM2, UPF3A, IMP4, RFC4, LIN54, KANSL1,
SNRNP48, ESS2, MYB, CEBPG, PPIL4, TCF3, SIRT2, TAF1, SAGE1, RBMY1B, GTF2H2, PPARGC1B, MLXIP, MED13, TRIM37, NCOA6, POLR2A, TLE3, MLLT3, TBP, PRPF6, MRNIP, SLX4, TFDP2, LMO4,
NELFB, POU2AF1, AFF4, TASOR, XRCC4, RAD51C, PRKDC, BMAL1, FOS, RELB, NTN3, POU5F1, NUP62, EZH1, INIP, XRCC1, MAX, HDAC4, RPA1, GATAD2A, SCNM1, XPO4, LSM3, ARMC7, RAD50,
RPS24, UBE2C, STAT1, FAM32A, CWC15, RPS7, LSM5, HDAC6, DNTTIP2, CHMP5, EXOSC6, WDR75, SMARCA4, COPS2, CRIPT, JUNB, MED1, RBM8A, TERF2IP, CWC27, KMT2B, KDM2B, POLR2J2, POLR3GL, POU2F3,
POLR3A, SIN3A, RGPD5, PPHLN1, INTS15, EIF5A, PPARA, EXOSC5, SYNE3, DDX20, SFR1, HNRNPH3, YAF2, ZNF830, BUB1B, LUC7L, MAGOH, CSTF3, SNRNP70, PHF10, SNRPA, MCM6, CDC26, TAF1L, UBA2,
FOSL1, PASD1, UTP14C, CHMP4BP1, BACH1, TAF11L7, GTF2E2, CDK2AP2, BRCA2, ANAPC5, PNO1, WDR36, MRE11, NHEJ1, SUPT5H, CTNNB1, ACTB, NABP2, SIN3B, DIS3, DSCC1, ELOA, KAT2A, RPS4X, NELFE,
NOL10, MLX, RANBP2, SATB2, TRRAP, RAD51D, MLH1, CDC73, RPS8, DDX46, SF3B4, TRIM28, POU4F2, SEC13, RPS15A, HEXIM1, CBX4, MAGOHB, TCF7L1, POT1, POP4, NAT10, AMOT, ATF7, THEMIS,
TCF7L2, DDX21, PHF5A, NUP133, SMARCA1, FOSL2, ARID1A, NFRKB, ERH, TSEN2, PTGES3, ING3, SRRM1, E2F5, PCGF3, SEH1L, POLR2I, RXRB, HTATSF1, E2F7, XPA, ESRRB, NUP88, MIDEAS, MCM7,
POM121L2, SRSF1, CDC5L, NCOA2, E2F8, TDRD3, KMT2D, FBL, HDAC9, CBX6, INTS5, SAGE2P, POU2F1, PLRG1, RBL2, C9orf78, UTP11, MBD3L5, ERCC8, BATF2, HDX, MED31, SCAF8, MED21, BIRC2,
UTY, STAT3, RB1, SMAD5, INTS6, HNRNPA1, CRY2, ASCL3, PARP11, INTS6L, TENT4B, PABPC1, MIS18BP1, PYGO1, HSPA5, NXT2, CRNKL1, CDK8, POM121C, POU2F2, ABRAXAS2, ALYREF, SARNP, DEK, SENP3,
RBMXL2, BOD1L1, SEM1, SPAG4, POLR1C, EXOSC7, NUP210, TAF12-DT, PCF11, KAT5, ERI1, MED30, NFYA, RGPD3, NUP188, NPAP1, BATF, ZC3HC1, NFATC2, SETD1B, GLE1, PCGF2, RAMACL, HEATR1, TBX15,
PHC1, NTN1, BCORL1, PRMT5, NOL11, TESPA1, RSF1, UVRAG, BIVM, POLR3C, POLR1E, CREM, THRAP3, RRP8, NIPBL, RALY, AATF, JUP, SUN5, HNRNPF, SNRPC, DROSHA, CDC7, PPARD, POU3F4,
POLE3, HSPA1L, NUP54, RPS19BP1, HCFC2, RPS14, RYBP, KAT8, POU6F2, SSRP1, RAD23B, PCGF6, PHF1, INTS7, GPS1, CTR9, RBM42, AGFG1, VPS4A, TAF13, DBP, E2F2, DYDC1, SMAD6, MGA,
RCOR3, FAAP100, NUP107, RBBP7, STAT5B, ATR, RPS6, TAF9B, HLTF, MED12L, ORC2, SAP130, TAF10, SMARCD3, APTX, RBPJ, POLR3H, INO80D, MED26, WDR5, NPIPA1, NOL6, SETD5, BAP1, MED28,
BICRA, GEMIN4, MYF5, RPS12, SMARCD1, NFE2L2, PRPF38A, ZNF335, NOC2L, NUP98, HDAC11, NELFCD, MYO1C, ACTL6A, APOBEC1, MED8, LIG3, MYC, UTP6, NXT1, U2SURP, CENPX, DDB1, PEX2, RGPD6,
SLA, MED6, GINS4, KMT2E, ARID4B, PRP4K, ARFGEF1, POU3F1, STAT5A, WDR18, EFTUD2, SMG5, TASOR2, LIG4, ZFC3H1, SUZ12, BABAM1, HNRNPU, HUS1B, RAD9A, CREB1, EXOSC8, MBD3L2, TSEN15, MED7,
ORC1, RBMX, NONO, FIP1L1, CWF19L2, EXOSC4, CASC3, DGCR8, UBQLN4, LUC7L2, PPIE, POLD1, TAF11L9, BRCC3, CETN2, FOXM1, WDR33, BCL11B, NOTCH1, MYOD1, PES1, CHTF18, UTP23, POP1, KMT2A,
CHMP4B, GPATCH1, RPS5, HDAC10, RANBP3L, EAF2, TAF1A, TRMT112, INO80, BOP1, GTF2H1, EPB41L2, ASCL5, VPS4B, RAD51, CEBPD, SF3B3, MED24, INTS1, CSTF1, TCF12, GINS2, TXNL4A, EPOP, BRD1,
CASP8, MBD1, RBM5, LUZP1, NFKB1, LUC7L3, BAHD1, TRA2A, NR1H3, RPS11, RFX5, NOC4L, NUCLEOLIN, CWC25, SNW1, TSSC4, BIRC5, TDP1, ZCCHC7, MYBBP1A, DHX37, AFF1, CPSF3, PRPF40A, BICD2,
EXOSC2, DR1, PYM1, YY2, SLU7, ACTR5, SMARCAL1, MBD3, CDC20, POLR3K, PPIL1, SYF2, WDR70, TAF3, SKIC8, POLR2K, RNF113B, BRCA1, RANBP3, TFIP11, UPF3B, NUP155, KPNA1, LEO1, BRIP1,
LSM2, SNRPG, PPARG, MED25, HDAC5, RNF113A, ZNHIT1, INTS10, MTF2, SNRPA1, NOP58, PAGR1, SWI5, SMARCA2, RGPD2, ZBTB7A, MAFG, CECR2, PHC2, RPS19, SS18, PWP2, XBP1, ANAPC4, SIRT1,
SAE1, KPNA3, TENT4A, PLCG1, MED14, XRCC6, RBBP8, RANGAP1, TEAD1, CBFB, NUP160, PDCD7, MED27, BRD9, PRIM2, CCDC9, TAF12, IVNS1ABP, MAU2, ANP32E, RBM3, MAD2L2, XRCC3, SRCAP, SF3A1,
PAF1, FANCF, CUL4A, ANAPC2, SART3, PRIM1, BCL7C, AMOTL1, PMS2, SMAD1, NFE2, SUPT16H, CIRBP, POLR3G, MBD3L1, SF3A3, CDK13, HNRNPR, SUPT3H, ZNF217, RAD1, TERT, TFDP1, CHD4, DDIT3,
POLD2, BCAS2, DPF2, GTF2F2, LSM10, SMG6, CHMP6, STAT6, TLE4, SART1, RNPC3, NUP210L, CSTF2T, CHMP1A, MBD2, SSU72L5, RPS17, LIN37, DNAJC17, ELL2, PRKRIP1, DCAF1, RGPD8, NUP50, CCNK,
GTF2A1, RBMXL1, RRP9, IMP3, POLR1G, CHRAC1, EIF4A3, BAZ1A, RBM22, MXI1, DDX19B, GTF2B, CPSF1, POLR1D, THRA, ZFP42, UXT, CHMP4C, UTP15, UPF1, SNRPE, PSPC1, CENPS, XPC, DDX41,
ORC5, PNKP, MAD1L1, TAF11L14, L3MBTL2, CTNNBIP1, EXOSC3, FLOT1, CPSF6, USP22, YY1, CHMP7, RFXANK, SDE2, SF1, ACTR8, SF3A2, FANCE, JARID2, RBBP4, ZNF541, HSPA7, ING1, SHMT2, HMGA1,
XRCC5, U2AF1L4, HDAC7, RNPS1, HSP90AB1, POLR2J, CDC16, RPP40, NUP42, RING1, WDR46, CDK12, NELFA, NUP205, GRAP, BCLAF1, POLR2E, RBM41, CDC27, CBX2, TCEA2, ERCC3, NVL, HELB, MTREX,
MYOG, CUL7, HDAC1, BPTF, GTF2H5, MED17, FOXO3, SYNE2, FRG1, RPS16, AAAS, FSAF1, SNRNP40, ANAPC10, MMS22L, NFYC, TRERF1, SMARCC2, IRF9, GTF2H2C, SF3B6, ATXN7L3, PYGO2, GTF2H2C_2, ANKHD1,
POM121, SSU72L4, GATAD2B, ANAPC7, RUNX1, POLA2, CPSF7, NFYB, RXRA, YAP1, CBX3, PPIH, ACD, SP100, CRCP, PHF19, FYTTD1, MED10, OGT, CCNH, SMAD2, TAF5L, ISY1, ELOF1, THOC2,
TGS1, PPP2CA, U2AF2, AHCTF1, NBN, ATF5, TAF11L8, NR1H2, SUN2, LRWD1, MTA2, RPA3, L3MBTL1, ICE1, PBX1, RPP38, XPO7, TFPT, DDX23, PBRM1, LSM4, EXOSC1, TIPIN, YJU2B, SUV39H1,
FANCC, SLX1B, RRP7BP, BASP1, SNUPN, POLR2H, DPY30, A1CF, ATF4, NOP56, NCOR1, GAR1, FANCL, CIRSR, POLE, TBL1XR1, RUNX2, MYCN, RBM44, RBMY1A1, SENP2, UTP18, CD2BP2, ATXN7, SF3B2,
ATF1, RPP21, CEBPE, INTS9, CHD5, EXOSC10, UTP14A, MPHOSPH8, KASH5, AQR, SSU72L3, ARID4A, ZC3H11A, CHMP1B, BRMS1, POU4F3, KHDC4, AUTS2, HAND1, TAF7, INTS11, SYNCRIP, MAD2L1, MCM5, RAMAC,
FANCA, GEMIN2, ZCRB1, BARD1, ANAPC13, POLDIP3, SMAD9, CSTF2, BOD1, SKP1, RFXAP, NXF3, CDC23, RNMT, NUDT21, TAF9, POLR3F, DBF4, RGPD4, TBL1X, RPA4, MSH6, YBX1, JUN, EAF1,
ICE2, HLF, ATRIP, DPF3, MED12, UTP4, TAF5, CPSF4, ATP23, SNRPF, PSMC5, MECOM, CETN3, CBX7, TENT2, JDP2, CFDP1, JUND, RNF2, MYZAP, CHMP4A, RPS27A, POLE2, NUP58, SMAD4,
SNRNP200, MVP, FAAP24, TAF6L, BIN1, RPS3A, MAF

Gene set: GOCC_NUCLEAR_PROTEIN_CONTAINING_COMPLEX
nuclear protein-containing complex
Exact source: GO:0140513
